Organism: Sus scrofa
Source: Gene Ontology annotations
Aspect: molecular function
Evidence codes: IBA biological aspect of ancestor; IEA electronic annotation

Genes annotated directly (1):
- METTL1 (methyltransferase 1, tRNA methylguanosine): enables, IBA; IEA

GO term: calcidiol 1-monooxygenase activity
Catalysis of the reaction: calcidiol + H+ + NADPH + O2 = calcitriol + H2O + NADP+.
Identifier: GO:0004498
Synonyms: 25-hydroxy vitamin D3 1-alpha-hydroxylase activity; 25-hydroxycholecalciferol 1-hydroxylase activity; calcidiol,NADPH:oxygen oxidoreductase (1-hydroxylating)
Parent terms: is a oxidoreductase activity, acting on paired donors, with incorporation or reduction of molecular oxygen, reduced iron-sulfur protein as one donor, and incorporation of one atom of oxygen
